Organism: Sus scrofa
Source: Gene Ontology annotations
Aspect: cellular component
Further genes annotated only to more specific terms: 749
Evidence codes: IBA biological aspect of ancestor; IEA electronic annotation; ISS sequence or structural similarity

Genes annotated directly (5):
- CIP2A (cellular inhibitor of PP2A): is active in, IEA
- DMC1 (DNA meiotic recombinase 1): is active in, IEA | located in, IEA
- INTS15 (integrator complex subunit 15): is active in, IEA
- TOP6BL (TOP6B like initiator of meiotic double strand breaks): is active in, IEA
- UCHL3 (ubiquitin C-terminal hydrolase L3): is active in, ISS

Genes annotated directly: located in, IEA (302):
SRSF1, H2AC6, ASB7, PARP1, ACTR8, UHRF1, BRD2, POGZ, GRWD1, H2AC12, SMC1A, PUM3, BANF1, DMAP1, ZNF143, RNF2, H2AC7, RFC3, UBR2, NOL6, TEX12, NSD2, CTPS1, KDM1B, EHMT2,
SYCE1, H2AX, ZNF618, UBAP2, KMT5A, P62802, CHD1L, INO80, MEI4, A0A8W4F7R9, HELLS, TASOR, PWP1, LLPH, PAXIP1, MCM2, WAPL, KMT5C, A0A8W4FKF4, FSAF1, CLOCK, ZBTB46, SMCHD1, STAG1, POLR2A,
EBNA1BP2, CDCA5, SYCP1, SYCP2, XRCC6, INCENP, PRDM7, SYCE2, SHLD2, SRBD1, NEIL3, DDX27, POLR1A, UTP4, HASPIN, HMCES, A0A287BKF7, TONSL, CENPB, A0A287A1S9, H1-0, TOP1, H2BC2, SMARCAD1, INTS7,
DDX21, SETD5, RNF138, SUPT16H, ZRANB3, ZMYND11, HMG20B, HELB, PARP2, SIN3A, HPF1, POLR1B, SPO11, A0A8W4FA99, A0A4X1U928, TGM2, MBD3, BRCA2, SHOC1, RCCD1, ZMYND8, H2BC26, NSMCE4A, MPHOSPH8, MSH2,
A0A8W4FLR5, BMS1, JADE1, EME2, UTP6, HMGB4, NCAPD2, SETD1B, EME1, CARM1, H1-3, MCM5, GINS1, SELENOO, H2AZ2, EHMT1, H3-3A, LOC100514009, TET1, TNP4, ZC3H4, SSRP1, NELFE, H2BC8, A0A4X1SY47,
HMGB3, ZBTB48, IL33, CDYL, UBAP2L, POLE2, SAMHD1, MACROH2A1, PBRM1, STAG2, PHF14, TRAIP, MCM7, MSH6, ZNF830, A0A5G2QNF9, H2AJ, KMT2E, UHRF2, TOP3A, SPRTN, MLH1, STAG3, SMC4, BOD1L1,
H2AC20, TNRC18, ESCO1, PRP4K, PRR19, WDR82, H2AC25, MSH4, KAT5, RAD17, KMT5B, MCM4, ZBTB38, A0A8D1A1R6, SRPK1, ZNF410, XRCC1, BOD1, RCC1, CDCA2, HORMAD2, GON4L, SMC2, H2AC1, UBQLN4,
GTF2B, SYCE3, H1-6, SETDB2, MYCN, CENPE, A0A5G2RG11, BOP1, USP7, DNTTIP1, SETDB1, SURF6, CHEK1, TNP3, H2BC21, INTS8, H2BC1, NABP2, TADA2A, APLF, NCAPG, MMS22L, HMGA1, KAT8, HSF5,
MCM9, FAAP20, HTATSF1, TASOR2, RBBP8, MCM3, NSD1, ADPRS, MBD5, H2AC21, A0A8W4F948, SLF1, BRIX1, A0A8W4FQI9, ZNF512, MBD2, TERF2IP, A0A287ADF8, SYCP2L, CCDC137, H2BC5, RNF169, RNF8, CRAMP1, NEIL1,
SPOCD1, A0A8W4FCQ5, SEPHS1, H2AC18, FBXO11, CCDC86, SHLD3, POLQ, NCL, SMC3, MCM8, DTL, RPF2, MCM3AP, ASH1L, GLYR1, MACROH2A2, ERCC5, H2AZ1, H3C14, TOPBP1, MPHOSPH10, HDAC8, BRCA1, NONO,
TET3, HDAC3, H2BC18, HELQ, LOXL2, H2AC4, C1H14orf39, SMC1B, F2Z5K9, DNMT1, ZNF512B, MBD1, NSD3, TEP1, H2BC11, KDM1A, RAD54L2, MSL2, ERCC4, RAD21, HMGB2, PRM1, TRIM37, SIRT2, XRCC5,
SETD1A, RAD1, DNMT3A, NABP1, MEIOB, BYSL, HSF2BP, SRPK2, PES1, TOP1MT, CENPH, ZNF768, LOC100155267, PARP3, ADNP, CNTD1, H2AC14, NCAPH, OARD1, SHLD1, TEX11, XPC, H2BK1, DDX18, TOX4,
ZNF76, DDB2

Genes annotated directly: is active in, IBA | located in, IEA (10):
- ATR (ATR serine/threonine kinase)
- C1orf146
- HP1BP3 (heterochromatin protein 1 binding protein 3)
- RECQL5 (RecQ like helicase 5)
- RHNO1 (RAD9-HUS1-RAD1 interacting nuclear orphan 1)
- RRP1 (ribosomal RNA processing 1)
- RRP1B (ribosomal RNA processing 1B)
- SETD2 (SET domain containing 2, histone lysine methyltransferase)
- SETD7 (SET domain containing 7, histone lysine methyltransferase)
- UVSSA (UV stimulated scaffold protein A)

Genes annotated directly: is active in, IBA (7):
- ATM (ATM serine/threonine kinase)
- BLM (BLM RecQ like helicase)
- RECQL (RecQ like helicase)
- RECQL4 (RecQ like helicase 4)
- TOP2B (DNA topoisomerase II beta)
- TRIP13 (thyroid hormone receptor interactor 13)
- WRN (WRN RecQ like helicase)

Genes annotated directly: located in, IEA; ISS (7):
TNP2, MYC, HMGB1, MDC1, NR3C1, PRM2, USP37

Genes annotated directly: located in, ISS; IEA (10):
- PPP1R10 (protein phosphatase 1 regulatory subunit 10)
- RTF2 (replication termination factor 2)
- FH (fumarate hydratase)
- HORMAD1 (HORMA domain containing 1)
- CGAS (cyclic GMP-AMP synthase)
- PPP2CA (protein phosphatase 2 catalytic subunit alpha)
- AURKB (aurora kinase B)
- BIRC5 (baculoviral IAP repeat containing 5)
- PPP2R1A (protein phosphatase 2 scaffold subunit Aalpha)
- TNP1 (transition protein 1)

GO term: chromosome
A structure composed of a very long molecule of DNA and associated proteins (e.g. histones) that carries hereditary information.
Identifier: GO:0005694
Parent terms: is a intracellular membraneless organelle
Child terms with annotated genes: nuclear chromosome (169); mitochondrial chromosome (2); chromatin (625); condensed chromosome (191); condensin complex (8); sex chromosome (17); origin recognition complex (7); replication fork (59); polytene chromosome (1); cohesin complex (10); autosome (2); Rad17 RFC-like complex (4); Ctf18 RFC-like complex (5); Elg1 RFC-like complex (3); RecQ family helicase-topoisomerase III complex (4); site of DNA damage (104); chromosomal region (259)
